Organism: Mus musculus
Source: Alliance of Genome Resources disease annotations
Evidence codes: IEA electronic annotation

Associated genes (1):
- Rtn4ip1 (reticulon 4 interacting protein 1): implicated via orthology, IEA based on RTN4IP1 (Hsa)

Disease: optic atrophy 10
An optic atrophy characterized by early-onset optic neuropathy and mitochondrial defects that has material basis in homozygous or compound heterozygous mutation in the RTN4IP1 gene on chromosome 6q21.
Identifier: DOID:0111434
Synonyms: OPA10; optic atrophy 10 with or without ataxia, impaired intellectual development and seizures; OPTIC ATROPHY 10 WITH OR WITHOUT ATAXIA, INTELLECTUAL DISABILITY, AND SEIZURES; optic atrophy 10 with or without ataxia, mental retardation, and seizures; RTN4IP1-RELATED CONDITION; RTN4IP1-related disorders
Parent terms: is a autosomal dominant disease; is a intellectual disability; is a visual epilepsy; is a Ataxia; is a Hereditary Optic Atrophies
